Relations of Homo sapiens CTRC in curated interaction databases, through Pathway Commons

CTRC interacts with CYSRT1 (IntAct/BioGRID) [PMID 32296183]; GIPC2 (IntAct/BioGRID) [PMID 32296183]; KRT34 (IntAct/BioGRID) [PMID 32296183]; KRTAP1-1 (IntAct/BioGRID) [PMID 32296183]; KRTAP10-3 (BioGRID) [PMID 25416956]; KRTAP10-7 (IntAct/BioGRID) [PMID 25416956]; KRTAP10-8 (IntAct/BioGRID) [PMID 32296183]; KRTAP3-1 (IntAct/BioGRID) [PMID 32296183]; KRTAP6-2 (IntAct/BioGRID) [PMID 32296183]; KRTAP9-2 (IntAct/BioGRID) [PMID 32296183]; MDFI (IntAct/BioGRID) [PMID 32296183]; NEDD8 (BioGRID) [PMID 16979187]; NFKBID (IntAct/BioGRID) [PMID 32296183]; PHKG1 (HPRD) [PMID 2365696]; SERPINA3 (HPRD) [PMID 9635374]; SPINK1 (HPRD) [PMID 2093478]; SPMIP9 (IntAct/BioGRID) [PMID 32296183]; ST13 (BioGRID) [PMID 11687574]; SUMF1 (IntAct/BioGRID) [PMID 26186194, 28514442, 33961781]; UBC (BioGRID) [PMID 16979187]; VGLL3 (IntAct/BioGRID) [PMID 32296183].